Organism: Homo sapiens
Source: Enrichr library Rummagene kinases
Set type: gene sets mined from supplementary tables of open-access papers
Resource: https://rummagene.com/

Genes (42):
IFNA1, IFNA10, IFNA13, IFNA14, IFNA16, IFNA17, IFNA2, IFNA21, IFNA4, IFNA5, IFNA6, IFNA7, IFNA8, LRIG1, MCM10, MED16, NCAPG, NFATC1, ORAI3, PRB1, PRB2, PRB3, PRB4, PRH1, PRH2,
RAP1GAP, RGS3, RHOB, SLC7A7, SNAPC3, SRR, SULT1A1, SULT1A2, SULT1A3, SULT1A4, SUMO1, TAP1, TLR1, TMEM184C, TRIM34, YBX1, YPEL5

Gene set: PMC2753593-1755-8794-2-59-S4.xls-SuppFile2-LCK LCK
Study: PMC2753593
